neuronal ribonucleoprotein granule
Rattus norvegicus, Gene Ontology annotations

A ribonucleoprotein complex that is found in the cytoplasm of axons and dendrites, and transports translationally silenced mRNAs to dendritic synapses, where they are released and translated in response to specific exogenous stimuli.

Identifier: GO:0071598
Synonyms: neuronal RNP granule
Parent terms: is a cytoplasmic ribonucleoprotein granule; part of neuron projection cytoplasm
Aspect: cellular component
Evidence codes: IBA biological aspect of ancestor; IDA direct assay; IEA electronic annotation; ISO sequence orthology

Genes annotated directly (10):
- Arc (activity-regulated cytoskeleton-associated protein): is active in, IBA; ISO
- Ckap5 (cytoskeleton associated protein 5): is active in, ISO
- Eif4ebp2 (eukaryotic translation initiation factor 4E binding protein 2): is active in, IEA; ISO
- Fmr1 (fragile X messenger ribonucleoprotein 1): is active in, ISO | located in, IDA PMID:17881655; IEA; ISO
- Hnrnpa2b1 (heterogeneous nuclear ribonucleoprotein A2/B1): located in, IDA PMID:14523087
- Hnrnpab (heterogeneous nuclear ribonucleoprotein A/B): located in, IDA PMID:21471000
- Htt (huntingtin): located in, IDA PMID:22355657
- Kif3c (kinesin family member 3C): located in, IDA PMID:17881655
- Pqbp1 (polyglutamine binding protein 1): located in, ISO
- Uhmk1 (U2AF homology motif kinase 1): is active in, IBA | located in, ISO
